RUNX1 (RUNX family transcription factor 1) (part 1 of 5)
Homo sapiens, TFLink, small- and large-scale evidence

Targets (17617):
CLTA CREG2 LMX1B PSMD4 WDR36 MTAP ADARB1 BBC3 POLR2B ZNF225 IDE CAP2 TEX11 ULK3 DNAAF8 ACTR2 KCTD20 ADGRA2 RNF212B RORC NUP210 HID1 SMAD4 PDPK1 COL12A1
NKX2-5 TRBJ1-4 STK10 RALGAPB SMIM13 CACNA2D4 TLDC2 FBLN1 NXT2 EIF2S1 OLFM1 PSMA4 FAM169A DYNLRB1 SKIC3 CCT8 TFPT TCERG1L UMAD1 EDEM2 STMND1 ENTPD7 PACRGL DOP1B ATP8A1
NACA ITGB7 ANKRD36 MAX RFC4 IL1RN LIAT1 DIMT1 SAXO6 PERP ARL3 SLC22A15 TCF24 RINL TNIP2 INSIG2 SRPK1 KRTCAP3 GMFG AP1G1 CHIC2 MEPCE SLC22A6 PCDHGB5 PEAK3
IL22RA1 PURA LY75 CYB5R2 WBP1 ABCA12 NXPE1 HABP2 TTC14 MTRFR ARSJ IGHJ3 RAB22A ZBTB4 CYP11B2 EMSY USP2 LENG8 GPN1 CYBA HIF1AN ALDH1L2 ING2 INSL6 DYNLT3
GRID2IP ZNF143 ZNF544 ZZEF1 TMED5 N4BP3 DLGAP5 CD24 KYAT3 DOCK7 SLCO1B3 NDST2 UNC119B UBL7 PDE6B MTMR11 KLRC2 NLRX1 ARHGAP19 SYT10 FYN CDK2AP1 CCND1 STK3 PXDNL
PLCG1 FAM171A1 DNAI2 RFPL3 SYTL1 IL23R MICU2 TRAF2 SLC34A1 PPP2R2C PPP1CB PRSS55 ZNF114 OVCA2 LINC03043 HAUS1 KRT80 SLC6A20 SLC14A1 COPE BIVM-ERCC5 NECTIN1 PCDH20 PAX9 ITGB1
BKGD FXYD6 GOLGA7B TRAJ53 SNCB TSACC MAGEE1 COG3 PSD DNASE2B SIGLEC8 NIPAL4 SLC13A3 LCA5 MUC3A GRAMD2A CBX3 UBE2V1 LILRB5 C17orf78 RNASEK-C17orf49 MSMO1 GLI2 TPP2 NEDD8
ABI3 ARMC3 FBLL1 CENPS SCIN PRIM1 RABL3 IGHV1-69 AMER3 CCDC57 JCHAIN FAM107B FANCD2 ARMC2 FAU GABBR2 CIMIP5 IGLV5-37 ANKRD66 MMUT CXCR4 PDCD6IP C1orf94 VEZF1 ARK2N
TAS2R60 AVEN YWHAE PRKG2 RRM1 TRIR GALNTL5 PCDHB6 TAB2 C9orf72 IP6K1 RASSF6 SPMAP2 GAA LYVE1 ZNF200 TOGARAM1 CBFA2T3 GABPB1 C16orf46 CHP2 CDK5RAP1 SHE LHX8 WDFY3
ARHGAP6 CHODL NME6 IPMK STK35 MYOCOS CARD14 MTCL3 GAD1 TYROBP POU2AF3 NOTCH1 ARFGAP3 OGFOD1 ACSM1 HTT EXOSC9 NAB2 ZSWIM9 HS3ST3A1 PKD2L1 SYCE1L PLA2G2E ZNF594 MED22
SAFB2 FMO5 CHML RHOXF1 CRPPA ACACB ANKRD18B SFTPA1 XDH ZNF100 IFNL3 PIGBOS1 DMPK FCRL1 AICDA ZNF396 CLEC12A MARK1 UPP2 CCDC14 ULBP3 OBI1 L3MBTL3 CATSPERZ MED28
AP1G2 GTF3C5 SUPT5H SNAP47 HABP4 SUDS3 ANKHD1 ARF5 ZSCAN32 FAM47E RPL38 FZD10 TMEM151B FAM194C ARMH1 NEK1 SLC7A13 GLYCTK ENO2 C17orf100 SLC25A36 ANGPTL3 ERCC1 ZNF326 AK3
TXNL4A DLAT CABIN1 SMOX ARFGEF3 TBC1D14 METTL21A TLNRD1 RAD51 TMEM273 CACNA1S CTPS2 DOCK5 RERG SMKR1 MBP KATNB1 ANXA3 KAT2A DISP3 ADORA2B H6PD CACNA1H KBTBD7 C6orf136
G3BP2 AK4 KRTAP3-2 AKAP3 SLC35A4 ZNF578 LEMD2 PIP4K2A FAM25A HPSE2 SLITRK3 ACER1 SPESP1 TMEM212 ATP6V1G2-DDX39B IL15RA IGHV3OR15-7 ORAI1 ATP2B1 CBY3 PDE6D IFT172 NLRP2 CDH11 CRX
DPM3 LRFN3 ZSCAN9 EMD FEZF2 XK UTP14A IL9R PIGY POP5 SFN RIOX1 KCMF1 PHF12 NDRG4 PTER PPP5C PPRC1 GALNT12 PYCR1 NIT2 TCHP GRIA2 HK1 UBR3
FOXS1 GOLGA3 NT5C1B ITGA7 SLC22A3 MKRN2 NHERF1 DHX40 TMEM79 PGBD2 FAM177B ZNF721 TMSB10 TNFSF4 MACF1 ST18 IFT74 SIK3 ECSIT STAT3 MRC1 PITX3 PCNX4 DUSP2 ATP5PO
GRSF1 PRMT7 CTSW ASIP ARHGAP23 UNC79 SP8 C22orf46P RUFY2 KMO HIGD1B JMJD1C MTG1 MORC4 HNRNPA1 SLC25A12 STK32C SEC31B AURKC CPLX3 CWH43 RDH10 IWS1 TMPRSS9 DNER
KMT5A CCDC9B HOXB4 NNAT TAS2R13 TBC1D28 TLX2 MANBA AURKA MAN1A2 POP1 TRBV9 DNMT1 MCTP2 SKOR1 RPIA GK2 PGAM2 ESF1 AKR7L TREML2 PLCB1 CSPG4 TIMM23 NDUFV1
CYRIA TRNT1 MCIDAS KPNA7 NKAPL GRID2 ADCY2 PPP1R3F SLC12A6 CRBN IGHV4-59 CLVS2 OCIAD2 NADSYN1 SPATA31H1 MTSS1 SUN3 ACTL6B ABHD11 MAP1LC3A WWP2 TEX55 CCNI2 PLXNB3 IGLV2-23
POTEH SCN5A ENPP3 PBDC1 TRDC CLEC4A NME9 SFTA3 PCDHGB7 NUS1 APLN KAAG1 AREL1 DUS3L LIPE ATXN7L3B TOMM22 TROAP ZNF546 ZNF585B EMILIN1 LRRC59 SDHAF2 PPARA IL10RA
ACTBL2 ZMAT5 C1QA ERLEC1 ABCG1 NAIP EPB41L1 APOBEC1 ANGPTL8 H3C15 CCL4 ZFPM2 NAA40 OSBPL11 LRRC24 TM9SF4 LRPAP1 UBE2H LLGL2 PEX11G SH3BP5L CAMSAP1 CIMAP1C NMBR SMYD5
PTPMT1 ELP6 DGAT2 RABGEF1 PARP2 KDM4A UFSP1 ACD MYO9A PAIP1 PROCA1 CMTR2 POLR2F FAM185A CDK15 GJA1 FKBP1A GLRX2 KRTAP10-10 RECQL4 MREG ANKRD29 ARRDC1 DNAI4 ERAP1
SCPEP1 FAM78A PIP5KL1 PPM1E EPHX3 DNAJC17 FCER1G ARHGAP11A CLPX ANKDD1B VENTX CEP55 BAIAP3 MCRIP2 ADAM15 CKB KRTAP12-4 ZFP2 OGFRL1 ANTXRL YJU2 SLC16A13 AP5B1 C9orf85 RPS18
PRR36 KIF4A SLC39A13 CPT1B PRMT2 FBXW9 KCNA7 TBX6 PITHD1 CDH9 PABIR2 ATCAY TRAJ42 STPG3 MTOR ABHD17A TMEM59L CD164L2 NME5 IER2 MCU APH1A LTBP4 SOWAHD FBXO47
RNASEH2B SOWAHA HSPB7 TMEM88 RSKR MOSPD2 TEN1 USP4 HSD11B1 SLC30A7 TSLIG1 LCT IGIP FOXR1 MUC5AC BOP1 IQCF2 SLC6A15 UROC1 MUC17 SPR ERI1 CAPN15 TDRD9 TMEM233
PTPRJ NHEJ1 ZFYVE27 OR2B2 LMAN1 SULT2B1 RRP9 MAPRE1 KRTAP20-4 HBM CIB1 KLHL31 PMIS2 WFDC3 RNF44 WDR82 S100A3 TXNDC5 RPS4Y1 TMEM255A SERPINA9 LRRC66 PDS5B DIP2A MLXIP
BTD IGF2 CPED1 MPP3 JRK SIGLEC1 RHOQ ITIH3 FNDC5 FPGT TRIB3 ZC3HC1 TMEM95 MTRNR2L11 HTR7 STK39 DYNLT4 FAM86C1P HNRNPR ALYREF SEC14L1 LRRC25 LCA5L TEC GPR173
LAX1 NFAM1 GAS2L1 FXN TGIF2 SUSD2 NLK USP1 SMURF2 DHRS1 ANXA2 NTRK3 GPKOW TMCO5A SWSAP1 PPARGC1A GLDC CCDC144A GK3 FRG1 KCNA4 DMRTA2 TLR6 KCNQ2 BCAR1
MEOX1 PRNP ADAP2 FOXI3 MORF4L2 TES MRPL44 ADGRD1 SMTNL2 RSPO3 HSF2BP LCN15 DPYSL4 SUPT4H1 COX7A2 CD58 NCR3LG1 LRTM1 ECHDC2 PRXL2C TRAF3IP2 SESN1 SEC23B PPP2R2D CNPPD1
SEM1 QTGAL RPH3A FOXRED2 PABPC5 NAPSA NIPBL ITPRID1 HACD3 VPS52 MGARP COL4A5 RHPN1 FSTL4 TCP11L2 COXFA4L2 KCNMB1 ZNF551 PCBP1 RACK1 ARHGEF10 GYPC SERINC5 GFRAL NUDT12
FXR2 KLHL17 ASS1 NVL SRPK2 ANGPTL1 TNP2 WDR70 TMEM87B NUP133 TRBV7-1 WWP1 PGRMC2 MAFF EFCAB10 TREML4 PCDHA12 POU5F1B PFDN6 IGSF21 TAP2 RUBCNL TIMCC ATP7B FXYD7
ZNF26 GOLM1 AP2A1 TRO JADE2 IGLV3-22 KLK3 SF3A2 KRT2 MCF2L2 CCL23 PGM5 KIAA1958 AQP8 MB PNPO ODAD1 IGF2BP2 NEUROG3 RBM39 KBTBD2 PAAF1 KCNQ4 BUB1B ATP6V1C1
SYCP2 NRDC CEBPZ PRMT5 SCAF1 TRIM16 AASDHPPT SF3A3 FBN3 BRAP FMO1 ARHGAP32 TAS2R38 CD74 FBXO4 ZNF133 SPOCK3 ITPRID2 GRM2 RPL13A MED13L TIPE2 CACNG4 KBTBD6 NEB
NCAPH2 NTRK1 BRI3 GSX1 TMEM182 BOD1L1 SCFD1 FBP1 IGHJ4 DHRS12 QTRT2 SLC5A2 CASS4 PIEZO1 CREB3L2 ESRP2 OR5K3 POC1B-GALNT4 C22orf39 CD19 SRP72 TZMP1 ATG4A ZNF707 EYA1
PARP8 SYT6 SMYD4 HSPA2 NR1I2 DCAF8 TRAPPC12 CHMP4C TECPR1 ARFGEF1 AIMP2 ZNF320 INO80B-WBP1 EIF4A3 SH2D4B LINC03040 DEPDC1B NKX1-2 SYPL1 TIGD5 POMGNT2 LIFR HSPBAP1 SERINC4 FLYWCH2
KLHL12 RFC2 EPHB3 PCDH1 NT5DC1 DRC9 LIMK2 COL23A1 UQCC2 ZNF175 ONECUT1 RIOK2 ZNF771 CHCT1 TSPYL2 HLA-DOA BLNK PINLYP ESPL1 PARD6B ICAM4 DIDO1 DCAF1 KCNJ13 ZNF286A
DUS1L OSR2 TTC7B IL18R1 TEKT2 HSP90B1 CHMP6 HOOK2 RTTN IER3 ZNF420 COG5 PNMA2 ING3 BEX4 SLC23A1 UBE2Q2 UPK3B KDM5B RAB4B SLC25A24 SCTR IGFLR1 TNC POU5F1
UBE2I TBC1D5 TAF10 STX16-NPEPL1 ACSS3 ZNF577 TGFBRAP1 PSMB7 GM2A AAMDC TEX13C ANOS1 SNX4 C19orf73 SLC2A11 ZNF665 SYK INAFM1 TTC21A R3HCC1 MAST4 BTBD18 SHROOM3 LIPN PABIR3
SERINC3 MAP7D1 MYH7B OXA1L DYRK1A LILRB3 RETN NRG1 ASB13 IL6 DIPK2B RENBP STATH SPIN3 IL36R GIGYF2 CXCL9 CCNP POU3F3 SLIT1 NECTIN3 SESN2 CNTLN TUBGCP6 CFL1
MMAB ADRM1 RIPK4 SOCS2 EPB42 AR SYT9 PRSS57 RBM47 INTS9 NEURL3 ENC1 ZNF670 HSPB6 TRMT61B PARP3 PGAP4 BMP6 DNAJC5 HOXD11 ZGPAT UPP1 ETAA1 KCTD2 CEBPD
PROM1 RPGR GDAP1 HOMER1 TRIM26 SMIM41 ALPK1 ATP5MJ PLEKHA2 ZMAT2 DTHD1 USP25 PLLP ZNF101 TMEM165 UBE2QL1 ZNF706 KCTD19 RNF213 SLC1A4 GPAT3 CSDC2 TIFAB ZNF658 NPAP1
AIFM1 IGLL1 COL6A6 GPATCH1 CTNNA1 IL5RA OR6Q1 SOAT2 TTI2 PRMT3 ANAPC7 NCR1 SMIM33 AP2A2 RPL30 PUS1 KAT5 PAPOLG H1-5 ANKRD16 WDR38 GXYLT2 NDUFAF7 TRIQK ENAH
SIRPG SOX9 VTI1A PRDX5 TBX3 NEK5 NOX1 NDUFA8 DTD1 NMU CNOT8 UBC ZNF517 RCL1 YJU2B MRPL40 NETO2 DYNC2I2 DVL3 RPLP0 ZNF593 CSTF2 BATF ABHD15 UBE2T
HLA-DRA DARS2 TMED6 NOC4L FRAS1 AGAP2 IRF2 SOX18 CENPL BMPR2 METTL27 LITAFD GDF15 TXNDC12 SLC38A11 FAM162A IGHV3-16 WDCP GGACT NFX1 PDZD4 MDFI FLNA FGD3 PLEKHB2
AGRP KATNIP WNT16 DNAH9 MAP3K5 NCK2 C12orf76 MRPL13 TIMM50 BARD1 CCDC170 LIX1 PIK3CB MASP1 HEATR6 GRPEL1 PLXNA2 LURAP1L ABCA1 TTPA TRA2B TMEM207 TLR1 ZMYND12 N4BP2L2
CNKSR3 PROS1 KIF5B SMAD7 ZSCAN1 GALNT13 TAP1 COX6B2 ST3GAL2 CSNK2B CAMK4 PCSK5 NPAS2 GPER1 ZNF487 MFN2 NAA25 TMA16 PPP3R2 DMRT3 MAPKBP1 KIF4B GTSF1L MAP9 NFASC
SCN1A PTEN ZNF18 AGR3 C1RL LRPPRC MEP1B WDR17 ZNF256 SNUPN PPP1R37 NDE1 LRRC4 PDRG1 MC1R FMN1 GABRE BCL2L10 PIGR XPO1 LRIG3 ITPRIP BARX1 PTGER3 SNAPC5
STARD10 BMP4 MRPL28 DGKI PCDHA2 TRAP1 TENT5D CCDC34 KRT73 ING1 CCDC30 MYL6 CHCHD4 S100A2 JAK3 FAM8A1 SLA TRBC1 ARTN CFAP65 PDP1 SLC25A21 ARHGAP25 ACTA1 RYK
DYNLL1 MRPS15 CH25H TNFSF10 PREB GLUD2 CIITA SLC25A22 PHF3 NUP85 OR5A2 CCT6B RCN3 HMCES DYNC1LI1 TBC1D20 SSBP2 ACTL6A ABCB7 ASB9 ULBP2 ZNF557 OR56B4 ASXL3 CPS1
PIM2 TEAD4 OR5P3 CISH TPI1 ATP6V1E2 SERF2 CADPS2 ATIC CRKL CPEB4 SAMTOR SHPRH CD1E AACS TNIK HSD17B7 IMPDH1 LMO7 MIGA1 UQCC4 RAET1L KICS2 MYL3 RPL17-C18orf32
CYFIP2 ARFGEF2 GPR39 WDFY1 KIAA1549 TMEM132A ZNF484 ARF3 DRC11 PPEF2 NKAP ZDHHC8 MPDZ SECTM1 HSP90AB1 SMARCC1 XYLT1 RLBP1 ARL11 CAMKMT CECR2 CLCN2 TRIM68 SFRP5 MCM6
MELK OBP2B CHD2 MEOX2 FPR1 RNF180 FAAP20 C1orf146 DNM1L BDKRB1 ZC3H11D KCNK6 TPRKB DUSP5 PSMA2 VNN2 SKIDA1 VDAC2 RGS11 TRBJ2-2 PER2 DDX47 MXI1 DHDDS LFNG
ANKIB1 GBX2 SMG8 RAD9B GNLY ZNF99 IBTK COLEC12 LRRK2 AP3B2 STIM2 FNDC10 NOD1 SND1 MMP2 GRIN2D STEAP3 FASTKD4 C12orf60 COL4A1 RAMP2 LOX ICA1L OR8B8 TNFRSF6B
NEURL2 AKR7A2 RASSF9 LDB1 ESYT1 NDN MND1 MCOLN3 CDKN1C WASHC2A ACVR1 RASAL2 RPL22 PIN4 GPBP1L1 BBS1 ATF2 DUSP7 APCDD1L LRRC63 SCYL3 DNAJA3 IMMP2L YAE1 BPIFB2
NPTX1 DPP10 PADI1 ZNF385D SMAD6 MBTPS2 SMIM43 CHD5 UBQLN2 SPATA32 ZNF260 STOX2 PRAM1 EXO5 HSPA5 OTUB2 SIX1 SACK1A TNIP3 MRPL33 CDRT4 SRXN1 LAMTOR3 COX17 CNTN5
KREMEN2 EEFSEC PPP1R42 CERS3 AIF1 NEURL1B CAGE1 ANKRD20A4P PCNX2 METTL2A GHRL THUMPD1 SLC49A4 LYZL4 RGS16 IL20RB SLC2A12 ZNF195 CD5 ARSD DNAJC25-GNG10 SMIM23 GLB1L2 KRTAP2-3 KCTD9
PI4KA GNB2 EPX IFT54 FGFBP3 RAP1B OSBP2 MYO5B ALKBH2 PLEKHG4 CDC42BPG REPS1 DLL3 ADIPOR1 GPR32 CPTP CHRNA3 SPAAR GLRB MAN1A1 PTBP1 FAM120A CEP112 MRPL32 RPS6KA4
DAZAP1 PBLD CIMIP6 FAM171B CTLA4 A2M ZNF710 ARFGAP2 C4orf46 NUP160 BRD8 FEM1A TANC1 PIGH SLC38A6 TEDDM1 TNFRSF13C GPX5 MSANTD4 HRH3 CCDC149 EIF4B ACP1 SCT TRIM27
KRT72 ATPAF2 TESK1 HECTD4 ELAPOR1 FAM110C EXD1 NRXN2 SELENON BCL2L2 SPEF1 NHSL2 SPDYA HDDC3 PLPPR5 WDR55 TRMT10B ACBD5 FOXN4 EXOSC2 ZNF773 ZNF79 ALDH5A1 CAPN9 FAM53A
MED14 GREB1L RFX4 CLMP ZNF350 YIPF1 SLC38A1 PKHD1L1 OGFOD3 HMGB1 KAZN ATP5F1E TBC1D10A JAML TEX19 HAS2 TAFA5 NGDN TLCD3B C4A KMT2E SUPV3L1 USP49 ASIC1 SLC7A14
SACK1H GDPD5 TLE1 TRIM63 CD300LF AOC3 PPP1R3D SLC16A9 C11orf24 DMAC2 DRC12 DUSP9 ZNF572 DPYSL3 DMXL2 CAMK2N2 IREB2 CXXC4 MTRF1L TRMU RFWD3 MTCP1 BSDC1 APEH ELOA2
BIN3 CD300LD RERGL ODAPH ZNF395 SRSF8 MCOLN1 LCN12 LRCH4 LYAR PPARGC1B GPR55 GHR HELQ KLHDC9 TRIM21 PSTPIP2 FAM170B CDKN1B NDUFB10 MS4A2 PPIL2 PELI2 ZNF385A ARL6
DNAH10 NETO1 CTSE HMGCLL1 ZNF84 GSTA3 SPMIP4 ASIC4 LAPTM4B SLC22A14 KIZ LRRN4CL ALG9 MAEL PTCRA VEGFA TAS2R31 GALNT10 HECA CACNA1D TRAV12-3 RPEL1 LPGAT1 ZNF611 ADPRH
METTL4 IARS2 TRAJ19 TRGJP BCAR3 OR14C36 CYP51A1 MOS EMID1 MRPL49 HSPE1 IDUA NDUFB1 NISCH INPP1 HBS1L KLHL6 TMEM59 NKPD1 KCNB1 PPP1R11 PI16 GNA12 IL17RA TMEM67
CACNA1A STXBP5L TKT RHOBTB2 TNPO3 PRADC1 CCDC120 LTBP1 SDC2 ARSK VIPR2 FOXO4 GPR141 PFN2 TERT TBC1D10C C5orf47 DUSP26 ASPM FETUB HARS1 TMEM141 SLFNL1 APOL2 ALAS1
KTI12 PPP1R36 NADK2 KLHL8 GEMIN8 ZNF43 NLGN3 MARK4 MORC1 SEC11A PCOLCE SRSF3 FASTK APOBEC3H TP63 ZCCHC2 TENT5A NR2F2 CYP11A1 RAB11B MYO1E RTP2 DDA1 GIMAP2 SMG5
DUSP18 ZNF718 STARD3 RBM42 IL18RAP CST6 ARHGAP22 TAOK2 DENR KLRD1 GPLD1 SORBS2 ANGPTL2 SIT1 TSKU SSH3 ADCYAP1R1 PSMD1 CDK5R1 SCLY AIP OR13C8 PRMT8 TRMT9B DDX3Y
SNAP29 ZNF213 KCNK1 DECR2 RNF152 IVNS1ABP ISM2 PGS1 TRNAU1AP NAPG FOXP2 AHCYL1 EGFR SYN3 CXCL11 MFSD8 AXIN1 SCLT1 ARB2A HIP1 SHROOM2 TPP1 SKAP2 MADCAM1 RNF145
ZXDA DNAJB12 C12orf56 COMMD8 PGGHG OTOP1 ARHGEF28 PNRC1 RLN3 LYPLA1 USP44 TUBG1 C11orf97 NUBPL SFTA2 OPRD1 GLS2 HYCC1 RPAP2 NACA2 GRK4 XYLT2 ZSWIM8 JAM3 AQR
ATP13A4 ST3GAL4 POLG2 GLRA3 CD22 POU3F2 PPA1 MOB3A DNAAF11 LACTB MDM4 XRN1 RPS7 ACADM ASPH ITGBL1 STMN3 MPDU1 GDPD3 CCDC6 PRKCI EIF3B TMOD3 SELENOK CFAP184
COX15 RRP1B DPH2 VRTN CETN1 ADGB PRIM2 HNRNPH3 ABCB6 SAFB TMPRSS4 FCAMR ASCL1 MYCT1 ZNF569 PLPP2 SELENOT ESRRB EPHA1 HCFC2 SLC35G1 SULT1A1 AVPR2 PCDHGB2 GNB4
NEXMIF MTFMT NRF1 SORCS3 GUCD1 GEMIN6 FAM117B GFUS ZNF566 FARSA POU4F1 RPL36AL RIPK3 SLC45A4 STK17B TTC23L NCDN COX7A2L APOC3 FDX2 MAB21L2 TMPRSS11A DNAAF3 NKX2-6 GPSM3
NUDT1 DNAJC16 GPC5 CNBP RBM7 SNX27 NPFFR2 METTL2B CEPT1 TRBV15 SPTLC1 SPCS2 SPARCL1 NUTF2 SRRM5 B4GALNT3 RBBP6 GALNT1 CYP2U1 DRC11L H2BC4 RDH14 TULP4 CCDC192 ALPL
GSKIP MKRN2OS LSM5 SLC35D2 MECP2 HDAC4 ZNF263 KLHL4 TMEM126B VANGL2 TAF11L12 ABCC8 CBX5 STYXL2 GTF2E1 BAIAP2L2 STK11 CLDND2 MRPS17 GID4 ZCCHC4 WNT7A DIP2C LONRF3 H2AC14
ZNF471 PTPRN RPL18 DOLK DHX35 ASB6 IGKC KCNG3 TFEB TUT4 CMKLR2 IGSF22 RGS22 CLDN9 DNAJC6 MX1 COX20 NDUFV3 SAMHD1 DCBLD1 ARPC2 EID2B SIL1 SLC66A1 UBA2
MKS1 ADIG KCTD13 SLC6A8 SLC36A3 ZDHHC11 TOMM20 MARS2 CFH NT5C1A CEACAM3 HMGA1 ING4 ACTN2 TLE3 PCNP HEBP2 SURF4 F2 ITGB5 RET FCN2 PFDN2 KNSTRN NOSIP
FEZ2 DCLRE1C MALL TFAM TRAV25 RIMKLB ERCC5 DOK2 PLK1 SLC6A12 ASMT C10orf105 ACOT8 NOC3L PRSS50 TMEM50B LIPT1 KCNK4 RARA FGA HSF2 WNT5A DCUN1D5 ADGRA1 CCDC42
GJA8 PKN2 XKR9 NINJ1 TEAD2 CMTM5 POLR2G NOP14 TMOD4 FABP3 NUP210L ATOH1 POFUT2 BUD31 MEIS3 FOXL1 ZIC4 E2F5 PHYHD1 PRDX3 TBCK HSPH1 MINPP1 LRRC2 SLC6A7
SLC33A2 USP28 PSMD2 SPIN2A C1QC KDM5D GOLGA8A TAF2 ADGRE1 ATP6V1H GMDS SLC31A2 EIF2S2 PPM1K INPP4B PKN3 RAPSN RAB27B TNFRSF19 OGN TOMM40 RAP2C ZNF622 ARIH2OS SPO11
HGFAC RAB6C EXOC3L2 AGGF1 DIS3L ZNF44 HLTF MRM2 PREPL CTSC DPAGT1 NUP107 CIART IPO5 KAT14 BSX CDC50B SBNO2 TSPYL4 UTP6 PDSS1 CTSD ATP1B2 ZNF257 MRGBP
TRPV6 DFFB UTP15 TSNAX ROBO3 TNRC6C HSPE1-MOB4 EXOG ZFAT COL6A2 ATXN10 SALL3 PPBP TMEM184A HAT1 CCDC158 H3-3A H2AJ FGR STEAP2 THAP10 ZDHHC22 STAR TMEM94 UXS1
MAOA TMEM161A FNDC1 CD300LG WHR1 GPR75 UTP23 PLCD4 HAX1 UBE2D3 ARMCX5 DCTN1 ADIPOQ LMNB2 CREBL2 DSCR4 BTG3 DBT LETM1 NSUN6 CRYL1 NEXN TRDMT1 PIAS2 DDX49
DNAAF9 NDUFAF2 PI4K2A PRSS27 PMF1 ADHFE1 GADL1 MAGEB17 FUZ BCL7C AGBL5 PNPT1 RND3 ROM1 DMGDH GSN PER1 CFAP54 MRPS18C TMEM242 TBC1D7 ZC3HAV1L COL16A1 RSPH9 NFYC
JAK1 BMPR1B CYP4B1 APC HTR2C RAB18 NICOL1 AKR1E2 ZNF668 F12 SRM BCL7B ABCC4 SETX SLC7A5 GJA5 PLCD3 MAP1LC3B2 CDC37 SMCR8 LYL1 TTR PITPNM3 POPDC2 SERPINB11
FAF2 MCF2L TALDO1 SMARCB1 LRRC31 FN1 ZSCAN21 ARHGEF16 EFCAB11 TOP2B DMTF1 CCDC117 BEST1 LCN9 ILF3 ELF3 PPP3CA JPT1 ABCA9 MON2 VSNL1 C8orf88 ZNF146 HPCAL4 RRN3
ECRG4 SPATS2L ERVFRD-1 OR56A5 PRMT6 CNOT10 SMAD9 SSNA1 PSMC5 UTS2 BANP SMCO3 TPH2 FOCAD LRRTM1 NEURL1 SPTAN1 KIF11 ZFP91 ZNF541 THOC2 FRMD3 LYSMD4 PPFIA2 HECW1
RAB38 SLC11A2 CALD1 EAF1 CYB561 ZNF778 CCL18 TEFM HAUS3 SMLR1 COPS7A LMO2 CERK PAK6 GSC2 OR51E1 AGAP3 WFDC13 KDSR EED BMF C6orf62 FMR1NB RBP5 IGHD3-10
PRR13 FASLG MBOAT4 TTC39B REPS2 PCDH17 HEMK1 SERPINB5 DNMT3A ZNF37A BRME1 ZNF749 QPCTL MYL11 ERICH4 DAOA DENND1B CXCL12 MED18 UNC13B ZBTB7A ZNF189 NME2 PDE3B ADCK5
OTOL1 CCK RNF25 SLC46A1 ABCG4 HNF1B PDE6G CXXC1 FANCE PRSS1 SLC15A4 NRG4 C3orf70 CNEP1R1 TMX3 CCDC181 EIF3D NABP2 PDE4C EMILIN3 ENPP6 PNMA8C ZNF112 TTI1 HEPACAM2
NPC2 LCE3A RHEX WDR64 TGOLN2 ZBTB7B WSB1 IRAK1 NFXL1 RSPH6A XRCC4 SRPX2 SLC25A42 MSX2 CCDC160 SEC14L3 ZBED3 GPR180 ARF6 RGS5 CALB2 RABIF MUC2 ZNF445 PHIP
VASP WNT3 PSKH1 ZNF274 NARS2 CD69 TATDN1 GLUL UIMC1 NPAS3 TPPP2 EDIL3 PRPH ZNF777 GABRA6 SLC22A24 COX4I1 NFIX RALGDS MYMK SERPIND1 MRPL3 ZNF41 MYB SLC41A3
PTGFR SLC25A44 DLST CD79B CCL25 MCL1 PABPC1L SYPL2 GCSH EPPK1 NUDCD2 SLC12A7 ZPBP2 METTL25 CRP THBD CHRNB2 HFE SEPHS2 CACNA2D2 FBXO46 HOXA4 NFKB2 KIFC2 FLG2
ZNF724 SCNN1G GRIFIN ASPDH CDC27 SLC17A2 TDRKH TIPE3 MROH2A PFDN4 NBPF26 CASTOR1 KCNA1 HMGN2 IFI27L1 FAM228B CYRIB PNLIPRP1 NUP214 MPC1 GINS4 PCDHGB6 C1orf54 EXOSC5 ARHGAP21
HAGHL MCMBP MSX1 SOST HAAO PLP2 TLX3 ZNF623 PAK5 RGS17 MBD6 LAYN RCBTB2 COL25A1 HCAR1 KRT20 PSMG4 XRCC6 IGLV2-33 ZNF626 CDCA8 LRP11 PES1 TRAJ59 IP6K3
ECE1 PDE4D FAM47B UTP4 TREH AGR2 CCDC28A IDO2 MARK3 TTC12 SMPD1 BYSL RPRD1A LILRB4 SH3RF2 CALM3 CAPS CEP20 CRYBB1 EXOSC4 RNGTT TAF1B JAKMIP2 MRPS34 SMC6
CD163 HAUS5 RUMY1 DSTN CDC42SE1 MTPN CDC20 TMTC2 ANKEF1 SPINT3 NOMO3 FAM227A TRIB2 TP53INP1 STX7 CHAMP1 TCF19 PLCL1 RCHY1 CYB561A3 TAF13 LINC02961 ANXA2R ZNF789 PCBP3
MYL7 CARHSP1 FRRS1 RNF144B CLOCK PPP1R3A BCAP31 CIMIP2C LKAAEAR1 AKAP17A GLIPR2 CCBE1 SSU72 PLAC8L1 PAPOLB SNX3 STX1B UCKL1 PRM3 HPGDS GINM1 SLC61A1 CDIN1 FBL B3GNT7
ZNF875 IPO9 COL6A3 IGLV2-11 ARFRP1 PLCXD1 PXYLP1 DUOX1 TEK MPPED2 ZNF562 ATG14 MLN SAT2 IKZF1 POMT1 TTLL1 SYNJ2 CHN2 REST GSR RMC1 RPUSD2 TLE4 NSUN5
ARHGDIG PWWP2B FAM156A MS4A4E CKAP2 RADIL GRM8 PGAM5 MCTP1 FHAD1 BFSP2 PIDD1 GYG2 LBHD1 ATP6V1E1 PAGE2 CRTC2 CFAP221 FAM241A RNF186 RABGAP1 ATP11C TRAF4 TARS3 RPP21
GPR31 CLU LAT2 MAST1 FLOT2 ZNF214 MUL1 BEND4 TEX56P RFX1 LRRC8D SNX8 SEPTIN4 ZNF613 WDR81 KTN1 PDE12 ANK2 GCGR DNAH1 CDK5 RPL7 FIGNL1 OTP DDAH2
PROK2 KRT222 NICN1 IGF2R SLC27A6 SUMO3 MAP7 STEEP1 ATG4C KIF23 NDRG2 RNF24 HES2 COX6C ETFRF1 C11orf96 LHFPL3 MMADHC CLTC ALKBH6 ZNF691 GRIA1 AKAP12 PPIF DCTN2
GALNTL6 PCOLCE2 RGS18 MBOAT7 TNFRSF1A HCN2 RAC2 KIAA2012 SCAP LGALS8 JPH3 KIAA1217 ZNF321P RSRP1 ZNF443 VAMP1 CCDC102A HTR3C DPH5 DNAJB11 STK33 TIGD4 GLIPR1L1 MIMS2 RAB42
GCFC2 SNIP1 MOK FAM131A WDR44 SLC4A1AP TAPBP ZNF444 E2F2 TRAV9-2 MCM2 ITGAL SAMD4B DYNLT1 FOXO3 PRKAA1 STK16 C1orf159 ISOC1 TMEM267 MAP2K4 ARL5A DCK TSPAN16 ELMO3
SERPINB10 PIGW TNF MAGI3 DRD1 COX7B UQCRH NBPF1 PNO1 SRL IDI1 S100A1 CBLC NOTCH2NLA ZNF410 PLCXD2 EVA1B SLC22A4 MGRN1 OR52A1 C18orf32 ZFYVE9 ZNF621 TSPAN4 TTYH3
ZNF202 CAPN11 ZNF98 DCD SUV39H1 LPAR1 BSPRY CYP4F22 CTSV EMG1 MPHOSPH6 SMCO1 CALCRL GFER HSF1 CAPN7 HSH2D HYOU1 CHST14 CWC15 ATN1 MRPS11 DPY30 HIGD1A FGL2
SMS CNPY1 HEXB ZNF276 SYNC ADAM18 TMEM208 WNT11 PSMD13 TLCD4-RWDD3 RNF8 N4BP2L1 RPL29 CKMT2 CITED1 KCTD16 TVP23A KCNIP3 CFHR3 SRARP SLC18B1 NAT9 ACTL10 HOXA5 DZIP1L
ERBB2 KRTAP20-1 ZNF503 OR10G2 DRAXIN SNF8 ZNF727 MLLT3 ENO1 TXNL4B COL4A4 CCN4 KMT5B GMFB CEACAM8 CARD6 PAOX SNRPF SNAPC1 CCDC80 ATP10D MAML2 PTPRU HOXD4 ZNF33A
TMEM171 SCAMP3 RSAD1 NLRP7 SUSD1 ZNF169 ANKRD44 NEIL1 TRAV8-6 CA10 PLCE1 RBM34 DCUN1D2 COX6A1 DLX6 TMEM121B FCRL2 UXT MARCOL NSMF HORMAD2 CHMP5 RAB40C RGS7BP CHAF1A
DYNC2I1 HOXC8 TMEM169 PDK4 DIPK1A DNM2 PRSS23 MPEG1 PNLIPRP2 GBA2 PIBF1 M1AP NHLH2 MARS1 IGSF3 LPCAT4 UBE2A GRIK2 TMTC4 SORL1 LMTK3 SEC61A1 SUOX FAM91A1 CD226
PAX7 APOBEC2 GARIN2 ZNF814 SLIRP-OT1 SLC18A1 SPDL1 POU6F2 ARIH1 TXLNB ADAM33 MOB3B NFE2 TIFA CORO2A TCTA INHBA PRRG1 FAM151B CHRM5 SKOR2 ZFP69B RASGRP1 DSEL SRRM4
SYDE1 KRTAP3-1 TMEM130 MYEF2 SIGLEC7 CCR2 CLEC10A CCDC27 AFAP1L2 GP5 PFDN1 SBNO1 ZC3H10 MCAT AP1B1 DAGLB CCDC32 NOL7 ECT2 EPHA7 HNRNPA1L2 B4GALT6 RANBP17 MAP2K2 RHBDL2
SPDEF TM4SF1 SSMEM1 RALGPS1 ARCN1 ERCC6 OR6P1 CRTAM THAP12 SEC61G CLIP4 CARMIL2 CMKLR1 CLIC4 STXBP5 STIMATE LRR1 SLC5A1 UNC93A SMYD2 SAXO2 RPAP1 ANXA5 MRPL18 SNED1
CBX6 HOXD8 NDUFAF5 HSD17B12 TIMM8A GTPBP3 KDM7A ITPKA FIZ1 GPR151 TRAFD1 RAMAC SLAIN1 MUCL3 HINFP MAP3K15 SYNGR3 ZNF519 LOC102724159 NR0B2 IRAG1 UBE2Q2P16 TMPRSS11F BRD10 PIGM
TNK1 RPE65 INTS7 UBA3 POLR3GL EEF1AKMT3 IL20RA PPT2 TMCC3 LRRC36 IGHD6-19 TNFRSF10D PKP1 GFI1 PSMB1 OXLD1 SERPINI1 RANBP10 CRISP2 DZANK1 CTCF ZMYM1 LCMT2 GALK2 DNAJC9
FERD3L NUP42 GK RGS7 CUX1 PPARD BORCS5 PGP CMIP GNA13 THSD7A POLR2D CHID1 CSTF1 GABARAPL2 PIM1 ARRB2 NRSN1 INPP5K CLEC7A VANGL1 PINX1 ST7 RSRC2 ADSL
ATP8B2 ZNF624 C1orf35 NKAIN3 FAM237B RMI1 DBP MSI1 MAPK9 EIF2A RMND5B CLDN6 ZIC2 MLYCD SNRNP200 BLOC1S5 DCAF8L1 CACNA2D3 HRH4 CA5A TERF2IP PPIB CHRM3 MYO18B SPCS3
NCK1 PEX13 BNIP2 SAA2-SAA4 SUFU MAL2 LRFN4 NMNAT1 BBLN SUPT6H NCOA3 PPP2R5B SBK2 LIN54 ERRFI1 TTC9C GDF3 KREMEN1 ARHGEF6 PSME4 PWP2 FADS6 FKBP7 PCED1B YIPF5
CRHR1 F11R LRP2 THSD1 SLFN11 OTUB1 GTF2H5 DNAJB13 MIR9-1HG GADD45A EYA4 PTGDR2 FBLN7 PORCN ZHX1-C8orf76 FMO4 SP110 RPS15A CCNDBP1 NKX6-2 CAV2 AMDHD1 DCSTAMP EFNA3 AQP1
PRSS21 TVP23B MRGPRX2 PSAP APIP CDCA5 COL4A2 SAP30 PLAC9 PKD2L2 PTAFR UNC45B TLR3 NDUFAF6 TXNDC2 RAD51C OTOF FOXF2 MGST2 PPFIBP1 CPM CENPK PPP1R3E FGFR1 FMOD
SCX B3GALT6 POP7 MITD1 DEXI PPP2R2B MARCKSL1 MRPL12 SLC12A1 ZNF215 MEIOSIN CCM2L ARSI PIGP SLC17A8 WDR77 NPRL3 NDC80 AIRIM AKT2 GRB2 SBSN FBXO36 FOXL3 MXD3
SCARF2 REXO4 C14orf93 MYH10 CCDC174 PELI1 AAR2 CYB5B XCL1 SCGB1A1 DGKB GPCPD1 DHCR7 SGSM1 CPNE5 C6orf120 NUGGC RRAGA SEPHS1 ARHGEF39 DPP9 NACC1 MYH2 TERF2 MAT1A
SPACA3 GNAI3 RASGRP4 CBX4 ST6GALNAC2 SPAG6 IFFO1 CR2 SLC25A4 WFIKKN1 ANG RPL32 ST3GAL1 B2M ELSPBP1 CHSY3 MEIKIN CALCB LMF2 KRT15 POF1B TRAM1 IQGAP2 MYL2 EOLA2
TMC4 C19orf33 SV2B OR2L3 WDR53 JAKMIP1 ITGB4 SLC50A1 ZFAND5 POGLUT1 PTRHD1 MRPL55 POLR2C IGHV1-45 GRIP2 INKA1 BORCS8 ACSBG2 FAM222A WDR72 CHAC2 COL5A2 CTNND2 EFNB2 TASP1
PCSK2 POMP GRB7 AQP4 CFP MSL1 HTR3D PNN FIP1L1 SLC14A2 FZD1 OSGIN1 HTATSF1 ALKBH1 ZMYM6 MORN2 TMEM150C INMT-MINDY4 TTK SIPA1L3 VPS36 PRKACA PTPN12 CHAD NPBWR1
UCK2 BORCS7 GPR139 NRK ZNF429 IFT43 SLC29A2 RPL27 NR1D2 NRCAM RUVBL1 HAUS7 ZNF688 COG2 FER1L5 LAMP3 FKBP14 DLG3 SYT12 TRPC5OS TREML1 BAHD1 MNAT1 CAMP CNN1
ZMYM5 TTPAL CTDSPL2 CCPG1 ZSCAN18 ADD1 MEFV RALY GARIN3 EPCAM GPT2 HGF ATP5F1D AARS2 GABRA1 ZNF384 NUDT7 MATN1 VPS13D RNPEPL1 ANKRD23 FOXC2 RAET1E SUCLG2 HLA-DMB
DCTN3 CYB5R5 BICD2 FAM133A TMEM114 HECTD2 QDPR SLC39A8 TARM1 PAQR7 MCRS1 PLTP RNF227 SNRPN DNPEP ANKRD20A3P USP13 RIMKLA TMC5 SEMA3B CPNE3 ZFAND2B CXCL6 SPRED2 HESX1
RRH ZNF513 CCDC74A DNAJB9 YJEFN3 RPL36A TTC34 TBATA DYNLL2 SSR4 KLK10 PLEKHG7 FAM13C SELENOM CLEC1B PTX4 ITPR3 ERCC6L2 USP47 CABP4 RBMX2 CLIC3 ODAD2 MMRN2 TEAD3
BAG6 NUP58 KIR3DL3 SLC7A11 NAT1 CABLES1 IGLV6-57 KIF12 FUNDC2 DUSP6 GJC1 PAGE5 IKZF3 ANAPC16 BBS9 KLHL32 PRSS56 ITGB6 TINCR GPC2 SLC39A4 NEK6 RNF207 SLC27A1 WNK1
PYURF HOXD9 TYK2 CHST11 SFRP4 TNFRSF10C CHN1 RAB10 ZNF708 ATP4B TRIL PAF1 NBPF3 TOMM6 ELMOD1 PSMB8 ACTR1A CTTN TENT2 ADCK1 GPR62 CALML5 CXorf65 TSHZ2 HTR1A
SYS1 UBE2U LRTM2 NSMAF MTHFS CLC KLC2 NCOA2 REC114 MIGA2 HAS3 GTF3C1 HLA-DRB5 CLCN6 CD8B PATE1 TPRG1L PTGES TAF1A SELL NUMBL CATSPERD TUBB2B IPO11 BABAM1
STEAP1B BHLHE41 TRAJ61 CYP7A1 RAB6D ZC2HC1A RGL2 LSM6 GRIN2A SLC43A1 INAVA DENND5A GP6 USH2A EPG5 MBIP MEDAG BABAM2 NR3C1 FTSJ3 ATG4D AP3M1 IL2 TSHZ1 ZRANB3
IGHMBP2 UQCR10 ZNF233 AIG1 TLX1 IFIT1 TKFC TRUB1 IFNAR1 BLZF1 C6orf141 WNT4 CELA3B SBF1 HYAL3 UBE2L3 TRMT6 SLF1 PREX2 DBH P2RY8 CYP2D7 RAB39A EPS8 SSTR2
GAS2L2 STPG4 CLSTN3 PLEK2 CSTB CEP350 HELZ2 NME1 ZDHHC17 RFX5 FIBP SRBD1 LYRM4 ABR PHOX2A SLC26A7 FES BNIPL RNASE7 MRPL57 OFD1 RBM18 MBD4 GCDH ELOVL7
DPEP2 TRIM65 KRTAP10-5 MAGI1 SLC2A1 PCIF1 RGS6 SPINK5 POGZ FZD9 COMMD3-BMI1 NR1D1 SLC9B1 CYP2D6 OSM AGRN IPO4 RDX IFI16 WDR25 NR2C2AP NCAPD2 PPIG EVI5L INVS
RRAGD IL12B C1GALT1 ULK2 IGHV2-5 LTC4S PDZD8 UBA52 ARMC1 GPC3 FCMR TASOR2 C11orf52 FGFBP1 SIGLEC15 RPAIN ASCC3 SAP30L SIDT1 SIRAL1 FER ABHD4 ABHD12 GRIN2C CITED2
UBXN7 MLF2 RCBTB1 MEF2A COPB1 KRT5 C1orf52 DRG1 MAL GFRA2 STIP1 SIX5 ADD2 FAM20B ZNF862 TREX2 C17orf113 TRBV4-2 MDFIC LARS2 C19orf67 IGSF10 UCP2 CCR8 TCOF1
MSLN NIBAN2 RPL36 ACKR2 AP3B1 MFNG CSNK2A1 RPS21 CYB5A WDR33 GRWD1 KLHL20 RGMA FBXL14 LCP2 CFD ARFIP1 EPHB1 STX10 C2CD2 SCOC SLC25A18 SASH1 ATP5PF CHLSN
IGLC3 TPBGL PRSS12 MCM4 SERPINA1 STX16 PRRX1 TRAV40 SLC38A4 VPS53 NAPRT ZNF284 DDX54 CD109 ITIH1 NR5A2 CEP128 RPL31 KCNJ15 IL1R1 SLC35F2 PAK4 ZNF711 IHH NRG3
NGFR POLG SSPN DFFA NCR3 TRBV25-1 IDH3G BEAN1 MTRNR2L8 MIEF2 PAN3 CYLD CFAP95 C10orf143 SEPTIN2 UNC13D FAM217A ADAT3 CCDC24 DNASE1 COL6A5 LSM1 RNF223 RPL15 TUBA4B
OIT3 MRNIP TOP2A ARAP1 CLEC14A ZNF462 YWHAQ CARMIL1 CHD1L CASP12 CYP4V2 MUSTN1 ZAR1L MRPL50 CRY2 UBE2M CFAP91 FRRS1L KIAA1614 WNK2 LHFPL5 UBASH3B TRIM35 GJD2 SLC41A1
FGF23 XIRP1 SLC35B4 PABPC4 UGGT1 SEMA6D WDR1 RALBP1 SRP14 NUDT6 ATP4A PCNX3 TOMM70 OR5BS1 EPHX1 ITIH5 RRM2B OGDH ZFP57 BST1 RPE ST6GALNAC4 ARHGEF11 FGF10 CNTN6
